# intermediate stratum of r3Lim

Organism: Mus musculus (genes given as human orthologs)
Source: Harmonizome dataset Allen Brain Atlas Adult Mouse Brain Tissue Gene Expression Profiles
Set type: tissue
Association: gene-tissue associations by differential expression of gene across tissues
Measurement: gene expression by in situ hybridization

High expression (254):
AP1G2, RPRD2, ZDHHC3, SLA2, CA1, STAT2, PLS1, LRRC14B, ADAMTS14, EIF1AX, PKN3, TSEN2, GRAP, FKBP11, GPR143, UFD1, MAP3K13, TAF6L, CAPRIN1, MOGS, ZGRF1, GSTM3, ZBTB25, GFRA4, LZTS2,
ZMYM1, SUPV3L1, KCTD15, SARM1, TBC1D31, RINL, MSANTD1, NUBP1, SURF2, BORA, VIPR2, TNK2, TREX2, DACH2, EXOC2, RAB8A, RNASEH2A, STK32A, PWWP2B, TGM1, CDK1, TMEM86B, HCCS, ACTB, YTHDF3,
RNF113A, TMIGD1, ANO4, PHLDA2, MAK16, OR51I1, CASP14, MEP1B, SGCA, LRIG2, PTCD3, LRRC61, MSH2, WDR41, ASB13, INCA1, PRR14L, AMER1, CDX4, RBM46, ARHGEF18, KDM2B, BUD23, HSF2BP, DNAI7,
RHBDD3, FLNC, CLEC4A, LIPF, RASSF6, NOL12, FLT4, CIMAP1A, THEM6, MPLKIP, TEX55, RWDD1, ZDHHC9, LYSMD1, DDX51, LDHC, PFDN1, PAQR9, YEATS2, RABGEF1, PCYT2, ETFBKMT, SART3, S100A14, BRIX1,
NIPBL, P2RY2, POMT1, FARSA, MS4A5, ERAL1, SLC4A9, ZZZ3, DIS3, SCAMP1, TMEM207, ESYT1, TOPBP1, ZMAT2, EID3, PARD3B, EPRS1, ZFAND2A, NCBP3, MATN3, GSDMD, PSTK, MIPOL1, CLPB, LRBA,
GFI1, TMEM185A, TMEM62, ZZEF1, COASY, ARL14EP, PPL, MRPL12, TPD52L3, ICAM4, HYCC1, COQ10A, SYT15, DMGDH, CST9L, HDDC2, GGA3, LIG3, CFAP221, C19orf81, GSDME, LMOD2, ARRDC3, RAMAC, CYB5D1,
TBC1D15, ZDHHC19, KCNQ4, TICRR, P2RX5, ARMCX2, UBR1, CCDC85B, TCAIM, ADAMTSL3, HEXD, TMEM213, SLC7A2, EVPL, BLTP3A, NCOA7, ADGRG7, LPIN1, PLP1, TSKS, UPK3BL1, SVIP, CBR1, GABRP, TLX1,
TYW2, ZNF654, MED22, RUFY1, MOCS3, KCNJ1, CCR7, DQX1, ERCC4, ACER2, C11orf52, COL14A1, CCDC198, ABCB9, MRPL22, DIPK1A, CYREN, LCP1, CIDEA, CDV3, WDR5B, IHH, ABRAXAS2, C6orf47, GPAA1,
FHIP2A, HADHA, NIF3L1, UPP2, FAF1, HSPB2, TIGD3, UBD, TRAF1, EIF1AD, NINJ1, MVB12B, TMEM50B, CAPZB, COPS9, SPDYA, PEX6, ENTPD7, HAPLN4, PHIP, PAIP2B, TCF15, OR4B1, GJB5, ADAM23,
TMEM216, STK31, RPA2, FAT1, DNAJC21, ARL14EPL, TMEM71, TATDN1, TTC9C, BRF2, WDR86, KIF12, CSAD, CELSR2, ENTPD3, CHODL, RPAIN, ORC1, APLP1, SMU1, DGCR2, ATMIN, GAL3ST1, ATP5MF, NOL6,
IL13RA2, ALS2CL, MIEN1, C1R

Low expression (262):
KIF4A, NLRP12, AIF1, APOBEC4, ITGA1, GTF2A1, DEFB116, ZNF551, PGK2, OSGEP, CDH1, OSR1, STAG3, OR2T6, TCEANC, SLC46A2, LOC100132146, C1QTNF2, ZNF616, LRRK2, ZDHHC11, CNTLN, FZD3, AP5B1, GLDC,
GASK1B, MYOD1, CD36, SLC35D4, AP1S3, PCSK4, KLRB1, TERB1, PCDHGA7, FOXG1, LOC100129924, C1QB, MAGEB18, RNF169, ZNF865, FSHR, CYYR1, REC114, C3AR1, DNAH2, TOM1, NPFF, OR13J1, MZF1, OR1I1,
GALNT15, MEIOC, ACMSD, ALOXE3, GPR161, H2BC7, D2HGDH, COL8A1, FAM217B, SLCO2A1, DRD1, KDM6A, IL16, DRC11, PCDHGB6, TICAM1, TCP11L2, GSC2, WFDC5, TREM1, NRARP, MRGPRX4, SUSD5, MPZL3, GPR20,
RBM39, OSBPL3, GCFC2, GPR142, NADK, PDE7B, ADGRF2P, IL5, ADAMTSL1, DIPK1C, TMEM119, CLEC18B, FCER1G, FAM181B, ALG3, ID2, UNK, ZNF354A, SYNPO, BOC, CDH9, RBM44, HIC1, SLC39A1, ACKR2,
UNC5D, C10orf53, TOR3A, COL8A2, GPR132, TTLL6, SLCO6A1, OR5I1, PCDHGA5, SRPX, ZC3H6, SERP2, GZMA, SURF6, NEK8, STARD8, FER1L5, RNASE12, VAX1, LIPG, FAM227A, MUSTN1, OPN3, KHSRP, SMAGP,
PCDHGA3, PPIE, MORN2, CLMN, SERPINA7, C8orf74, STUM, NAT8B, OIP5, GPAT2, PDGFC, SLURP1, PPIC, MARCHF4, FEZF1, CXCL10, EFNA2, LGR6, SLC66A2, NT5DC3, FAM110D, MIXL1, ZPLD1, FAM124A, RASAL3,
POLE2, POLQ, SLC12A4, LRRC38, TINAG, MTARC2, DHTKD1, CFAP141, CCDC27, SH3YL1, MS4A3, HPSE2, ATF5, SLC9A2, CLDN4, CNGA1, CFAP44, TAF6, PCDHGA4, PNLIPRP2, DXO, IRF7, TOM1L1, FAT4, MDM4,
UHRF2, PMCH, OR5J2, OR6A2, ZNF445, ZNF641, TNFRSF18, RNF215, SNRNP40, PPIL6, TBC1D1, FAM167A, TRIML1, CPXM2, TXNDC2, MYBPC2, TJP1, MOS, NUMBL, AEBP1, PRG2, PODNL1, GTF3C4, SNAI2, SPEF2,
LPXN, RALGAPB, DAPK2, POU4F2, PSME3IP1, SNTA1, AXL, CCR8, PHF3, HSPA12B, KCNG3, GLCE, DNAL4, MC3R, LAX1, ITLN1, TRPC7, ABHD15, KRT39, CCDC71L, IGSF8, FJX1, PRR14, HELZ, SAR1A,
ARGLU1, GMNC, RAD51D, PRKX, MSX1, HNRNPC, CCDC175, AGAP2, CCND1, ID1, SHISA2, HSD3B1, ATP7A, TRIM55, FBXW4, SLC1A3, CXCR1, CLDN22, CDON, PRELID2, HSPA2, BEX4, PDZD11, SH3BP2, UBE2Z,
FOXA1, SNX33, SAFB, RBFOX2, RHBG, HIPK2, RGMA, SYCP3, NOS3, FRMPD2, PKHD1L1, MARVELD1
